Organism: Homo sapiens
Source: Rat Genome Database disease ontology annotations
Evidence codes: IAGP association of genotype and phenotype; ISS sequence or structural similarity

Genes annotated directly (1):
- CYLC1 (cylicin 1): IAGP from ClinVar; ISS from MouseDO | susceptibility, IAGP from OMIM

Disease: X-linked spermatogenic failure 8
A spermatogenic failure characterized by sperm with head and midpiece defects, deformed and detached acrosomes, and markedly reduced progressive motility that has material basis in hemizygous mutation in the CYLC1 gene on chromosome Xq21.1.
Identifier: DOID:0070599
Synonyms: SPGFX8
Parent terms: is a X-linked monogenic disease; is a spermatogenic failure
